# hemoglobin H disease

Organism: Caenorhabditis elegans
Source: Alliance of Genome Resources disease annotations
Evidence codes: IEA electronic annotation

An alpha thalassemia that has material basis in contiguous gene deletion of the hemoglobin alpha-1 (HBA1) and alpha-2 (HBA2) genes on one chromosome 16, and a defect, deletional or nondeletional, in either HBA1 or HBA2 on the other.

Associated genes (2):
- glb-14 (Globin domain-containing protein): implicated via orthology, IEA based on HBA1 (Hsa), HBA2 (Hsa)
- glb-34 (Globin domain-containing protein): implicated via orthology, IEA based on HBA1 (Hsa), HBA2 (Hsa)

Identifier: DOID:0110031
Synonyms: alpha thalassemia, haemoglobin H type; alpha thalassemia, hemoglobin H type; alpha-thalassemia intermedia; haemoglobin H disease; haemoglobin H disease, deletional; HBH
Parent terms: is a alpha thalassemia
